GO term: Golgi-associated vesicle
Species: Schizosaccharomyces pombe
Database: Gene Ontology annotations
Description: Any vesicle associated with the Golgi complex and involved in mediating transport within the Golgi or between the Golgi and other parts of the cell.
Identifier: GO:0005798
Parent terms: is a cytoplasmic vesicle
Child terms with annotated genes: COPI-coated vesicle (13); trans-Golgi network transport vesicle (13); Golgi-associated vesicle membrane (19)
Aspect: cellular component
Evidence codes: EXP inferred from experiment; ISO sequence orthology

Genes annotated directly (2):
- gyp51 (GTPase-activating protein Gyp51): is active in, ISO
- clc1 (clathrin light chain Clc1): is active in, EXP PMID:23977061

Further genes annotated to more specific terms (25):
apl1, apl2, apl3, apl4, apm1, apm4, aps2, bch1, cfr1, chc1, cop1, dnf1, glo3, pdh1, rbd4, rer1, ret2, ret3, sec21, sec26, sec27, sec28, sec71, sec72, vas2
